# phosphatidylcholine phospholipase C activity

Organism: Drosophila melanogaster
Source: Gene Ontology annotations
Aspect: molecular function
Evidence codes: ISS sequence or structural similarity

Catalysis of the reaction: a 1,2-diacyl-sn-glycero-3-phosphocholine + H2O = a 1,2-diacyl-sn-glycerol + H+ + phosphocholine.

Genes annotated directly (1):
- CG3376 (uncharacterized protein): enables, ISS

Identifier: GO:0034480
Synonyms: phosphatidylcholine phospholipase C-type activity; phospholipase C, acting on phosphatidylcholine
Parent terms: is a C-type glycerophospholipase activity
